Allochenodeoxycholic acid
Homo sapiens, Harmonizome dataset HMDB Metabolites of Enzymes

A cholanoid that has formula C24H40O4. (Chemical Entities of Biological Interest Ontology, CHEBI_81258)

Link: http://www.hmdb.ca/metabolites/HMDB00514
Set type: metabolite
Association: protein-metabolite associations by manual literature curation
Measurement: association by literature curation

Genes (9):
- ABCB11 (ATP binding cassette subfamily B member 11)
- ABCC3 (ATP binding cassette subfamily C member 3)
- FABP6 (fatty acid binding protein 6)
- SLC10A1 (solute carrier family 10 member 1)
- SLC10A2 (solute carrier family 10 member 2)
- SLCO1A2 (solute carrier organic anion transporter family member 1A2)
- SLCO1B1 (solute carrier organic anion transporter family member 1B1)
- SLCO1B3 (solute carrier organic anion transporter family member 1B3)
- SLCO4A1 (solute carrier organic anion transporter family member 4A1)
